ureterocele
Homo sapiens, Rat Genome Database disease ontology annotations

A ureteral disease that is characterized_as a congenital anomaly in which the distal end of the ureter swells as it enters the bladder.

Identifier: DOID:4022
Synonyms: ureteroceles
Parent terms: is a ureteral disease
Evidence codes: IAGP association of genotype and phenotype

Genes annotated directly (1):
- MAF (MAF bZIP transcription factor): IAGP from ClinVar
